Gene set: PMC10247733-41408 2023 863 MOESM2 ESM.pdf-565-ZFP42 ZFP42
Species: Homo sapiens
Database: Enrichr library Rummagene transcription factors
Study: PMC10247733
Set type: gene sets mined from supplementary tables of open-access papers
Resource: https://rummagene.com/

Genes (36):
RBSN, ZFP57, ZFP62, ZFP64, ZFP69, ZFP82, ZFP90, ZFP91, ZFP92, ZFPL1, ZFPM1, ZFPM2, ZFR, ZFR2, ZFX, ZFYVE1, ZFYVE16, ZFYVE19, ZFYVE21, ZFYVE26, ZFYVE27, ZFYVE28, ZFYVE9, ZG16, ZG16B,
ZGLP1, ZGPAT, ZHX1, ZHX2, ZHX3, ZIC1, ZIC2, ZIC3, ZIC4, ZIC5, ZIK1
